GO term: low-density lipoprotein particle
Species: Homo sapiens
Database: Gene Ontology annotations
Description: A lipoprotein particle, rich in cholesterol esters and low in triglycerides that is typically composed of APOB100 and APOE and has a density of 1.02-1.06 g/ml and a diameter of between 20-25 nm. LDL particles are formed from VLDL particles (via IDL) by the loss of triglyceride and gain of cholesterol ester. They transport endogenous cholesterol (and to some extent triglycerides) from peripheral tissues back to the liver.
Identifier: GO:0034362
Synonyms: LDL complex; LDL particle; low-density lipoprotein complex
Parent terms: is a plasma lipoprotein particle
Aspect: cellular component
Evidence codes: IBA biological aspect of ancestor; IDA direct assay; IEA electronic annotation; IPI physical interaction; TAS traceable author statement

Genes annotated directly (9):
- APOA1 (apolipoprotein A1): part of, IBA
- APOA4 (apolipoprotein A4): part of, IBA
- APOB (apolipoprotein B): part of, TAS PMID:27477018; IDA PMID:4363408; IBA
- APOC2 (apolipoprotein C2): part of, IDA PMID:8245722; IBA
- APOE (apolipoprotein E): part of, IDA PMID:22138302; IDA PMID:2280190; IDA PMID:8245722; IDA PMID:9211985; 2 more
- APOM (apolipoprotein M): part of, IDA PMID:16682745; IBA
- APP (amyloid beta precursor protein): part of, IPI with APOE PMID:9211985
- PLA2G7 (phospholipase A2 group VII): part of, IDA PMID:10066756; IDA PMID:12821559; IDA PMID:8624782
- SELENOS (selenoprotein S): part of, IDA PMID:17374524

Shown not to apply (1):
- APOA5 (apolipoprotein A5): part of, IDA PMID:15528295
